Organism: Homo sapiens
Source: Alliance of Genome Resources disease annotations
Evidence codes: IAGP association of genotype and phenotype; IEP expression pattern

Associated genes (4):
- BECN1 (beclin 1): marker, IEP PMID:21592995
- CXCL8 (C-X-C motif chemokine ligand 8): implicated, IAGP PMID:25751776
- E2F1 (E2F transcription factor 1): marker, IEP PMID:11896158
- MMP9 (matrix metallopeptidase 9): marker, IEP PMID:17529876

Further genes annotated to more specific terms (11):
CD40LG, CCR5, ACE, TRAF3, RFC1, KIR3DS1, IFNL1, CD40, S100B, NEFL, TYROBP

Disease: viral encephalitis
An encephalitis that involves inflammation of the brain caused by viral infection.
Identifier: DOID:646
Synonyms: epidemic encephalitides; epidemic encephalitis; viral infectious encephalomyelitis
Parent terms: is a Central Nervous System Viral Diseases; is a Infectious Encephalitis
Child terms with annotated genes: progressive multifocal leukoencephalopathy (1); subacute sclerosing panencephalitis (3); Herpes Simplex Encephalitis (1); Arbovirus Encephalitis (6)
